Organism: Homo sapiens
Source: Enrichr library Rare Diseases GeneRIF ARCHS4 Predictions
Set type: genes associated with a disease
Resource: https://www.ncbi.nlm.nih.gov/gene/about-generif

Genes (200):
TNFRSF12A, CLMP, NID1, GAS6, LASP1, CENPB, CEMIP, SLC4A2, DVL1, AKT1S1, GNA11, TGFBI, LGALS1, ZDHHC5, RHOC, TRAM2, LRP10, COL5A2, CD248, ADAM33, TIMP2, LRP1, SDF4, COL6A3, CALR,
C1R, CDH11, ITGA11, RAB11FIP5, ANKRD52, CYTH3, FBLN5, GALNT2, COL1A2, HEG1, MGAT4B, FRMD6, CCN1, LTBP2, SPARC, COL4A2, MYO1D, LAMB2, PCOLCE, MMP2, GANAB, MYOF, FBLN2, SLC39A13, CAVIN1,
NBL1, IGFBP4, CALU, PARVA, CD81, TNS3, KIRREL1, LAMB1, AFAP1, PDLIM7, TAOK2, NDST1, TMEM184B, NT5E, TUBB6, EVC, CHPF2, LAMC1, VASN, LRRC59, EXT2, DAPK3, CDC42BPB, TMEM214, FKBP9,
AKT1, FSTL1, ADAMTS2, INF2, SLC39A7, TGFB1I1, MARVELD1, SSC5D, SCARF2, ECE1, ACTN1, SH3PXD2A, MXRA8, KANK2, SCAF1, COL12A1, CAPN2, GIPC1, WDR1, PLXNB2, COL6A1, RRBP1, TAX1BP3, NUCB1, P4HB,
CREB3L1, RHBDF1, PRRX2, PCDHGB5, ADGRA2, FKBP10, PXDN, GNG12, SELENON, PXDC1, NAGLU, GPC1, CRTAP, ADAM9, CCDC80, KDELR2, ACTN4, PLOD1, TAGLN, FLNA, ITGB1, ITGB5, PTK7, CHPF, TSPAN4,
PLOD3, STC2, HTRA1, IGFBP6, CD151, SORBS3, INPPL1, MXRA5, SERPINH1, SMTN, ABL1, NIBAN2, CDC42EP1, CALD1, SERINC2, SLC12A4, MYL9, PLCB3, EFEMP2, LOXL2, POFUT2, LTBP1, COL5A1, RCN3, SH3BP4,
PKM, MRC2, MYO1C, COPZ2, SYDE1, TPM4, FBN1, NFATC4, MRGPRF, OSMR, TWIST2, NFE2L1, B3GNT9, LAMP1, CAPNS1, ZNF469, COL1A1, GREM1, MMP14, HDLBP, CNOT12, PDGFRB, VEGFC, FN1, WNT5B,
EHD2, SURF4, DDR2, C11orf24, LMNA, BCAR1, MYH9, ZC3H7B, ARHGEF17, EMILIN1, EXT1, LOXL1, LOX, COL3A1, CTHRC1, CRIM1, SEC61A1, RRAS, SHC1, P3H3, COL6A2, CYB5R3, CKAP4, SNX33, COL16A1

Gene set: Syringomyelia
